Organism: Mus musculus
Source: miEAA, miRWalk GO mature

microRNAs (8):
- mmu-miR-124-3p
- mmu-miR-136-5p
- mmu-miR-15a-5p
- mmu-miR-181a-5p
- mmu-miR-301b-3p
- mmu-miR-425-5p
- mmu-miR-541-5p
- mmu-miR-7b-5p

microRNA set: GO0021540 corpus callosum morphogenesis
